Transcription factor: ZNF362 (zinc finger protein 362)
Species: Homo sapiens
Database: DoRothEA, low-confidence levels D and E
Confidence scale: A (highest, curated) to E (lowest, predicted from motifs or co-expression)

Confidence E, positive mode of regulation (686):
KLHL22, FGFBP3, CDPF1, IQCN, BDH2, SNX21, C17orf75, ZNF599, FBXL22, HFE, TCTN1, XPA, NDUFS2, VPS26B, LARP1B, RGN, NHERF2, TSPYL4, RNF170, NDN, LANCL1, HNRNPC, PPP2R2A, LRRC17, SUOX,
KIF22, ZNF747, NSMCE4A, AAAS, CYB561A3, TMED5, ALKBH3, MIEF2, UAP1, FAM53B, IFT70A, BFSP1, TOP1, MTA3, TXNRD2, GAS2L1, ASPRV1, PELI3, PLD3, AMOTL2, FAM117A, PALM, ZNF500, KIF13A, TRAPPC6A,
POPDC2, PRPH2, AP5S1, C2orf81, CBY1, TTLL1, ZNF662, OXER1, GPR173, ACCS, LYRM9, NREP, ZNF287, GSTM4, DENND2A, FAM78B, NYNRIN, GTPBP4, TMEM143, DHRS12, TRAM1L1, TXLNG, PRRT1, TRIL, PATZ1,
TAPBPL, NRBP2, BEND5, DNASE2, EHMT2, APBB2, UBTF, SLC24A1, TEX264, CHADL, NTHL1, PIAS3, PEBP1, FGFR4, BAHCC1, ANKRD39, SNX17, SSC5D, KHDC1, ZNF703, KANK2, INKA1, MFAP2, ZNF846, NLRX1,
CYB5D2, TYSND1, MTFR1L, EVI5L, OSCP1, EIF3J, TSPAN32, FAM76A, CDIPT, RANBP3, OLFML1, ZNF142, KIAA2013, WFS1, UCK1, ZNF740, WWP2, TMEM175, TMEM109, BACE1, FN3KRP, MAGEE1, UROD, SOD2, ZNF688,
RBM43, NPTXR, SUGP1, IFT22, XXYLT1, CBR3, ZDHHC24, TMEM185A, TMEM9, DBP, MAN1B1, C1QTNF2, CCND1, UBOX5, CTDSPL, DMAC2L, SOX15, SKIDA1, ARPIN, PEX39, NRIP2, FREM1, IQSEC1, FAM50B, HNRNPUL2,
CRTC1, ACTR1B, KCTD18, CEMIP2, ASMTL, IFFO1, THAP7, SERTAD4, ZNF446, OBSL1, ZNF414, STOM, TTC28, USP51, SOX12, MANBAL, HIF1A, CHST12, MAGED2, TNFSF12, REM1, ZNF777, CTNNBIP1, NFYC, ZSWIM9,
CHMP6, VEGFB, MIF4GD, MRPL43, ZNF575, THSD1, PLIN2, ARFGAP2, CCDC102A, SUMF1, NFIX, TMEM237, ABCA2, TMEM8B, MAPK6, MRC2, NAA15, B4GAT1, TMEM94, RIC8A, NICN1, PPM1M, LASP1NB, TARBP1, ANXA9,
MAP4K2, YBX3, ZNF71, EID2B, QRICH1, GDF10, PRELID3B, GNPTG, ORAI3, HSPD1, PEX10, PPP1R15B, SEPHS1, LTBP3, FGD1, PGAP3, PPP2R5D, FAM181B, HINT2, AGBL5, NUDT7, SLC2A11, PEX11G, ERI3, OSBPL5,
ZFP41, CABIN1, C3orf18, ABCE1, PNMA8B, TRIM45, SPACA9, ZNF76, VMAC, SLC26A10P, RTL8A, DAG1, SLC2A4RG, ADCY5, OLFML2A, TNRC6A, DHX15, LOXL1, SELENBP1, HAAO, ERMARD, VDAC1, RAB40B, SARM1, IFT27,
PRPF6, CEP68, ANKRD35, EPB41L1, C2CD4A, SDCBP, OSGEPL1, CAMK2G, ZC3H15, LPXN, SMO, ENTPD2, ZNF853, DIS3L, PIGC, MXD4, DHX35, HIF3A, TNS2, HSPH1, KAT14, ZFYVE21, CAVIN3, ZNF428, CUEDC1,
TRAPPC2L, ZNF213, THAP8, RASL11B, G3BP1, CCDC97, TCEA2, THYN1, FRAT1, CTDSP1, PHYHD1, ZSCAN26, EEPD1, ADAMTS9, PUM3, POMGNT2, IL1RAP, CLCN2, TAF1D, NFIA, ZFTA, PLPP7, TEDC1, YJU2, TTC34,
GAS6, LDOC1, ERBB2, WTIP, KLC4, ULK2, AZI2, NAGPA, RNF135, SLC27A1, TMEM187, ZBTB14, NUDCD3, LIMS2, EID1, BEX3, TARS1, HVCN1, SPPL3, PRR12, TNRC6C, DGCR6L, NXPH3, CCER2, TPRG1L,
HIRIP3, CHST10, SSPN, SLC16A7, SETD1B, AAMDC, ZC3HC1, INCA1, LRRC75B, ELP6, ASB16, SUV39H1, METAP1D, TMEM17, EFS, GARS1, PAQR7, TMEM80, MEGF6, NOXA1, ZMAT5, TWF2, ALKBH8, DTX3, FRS3,
CEBPG, PSKH1, DNAJC1, NIFK, BPHL, DNAJC30, CBX7, RAB37, B3GALT4, MARCHF2, SLC44A2, MRPL16, MAMSTR, MXRA8, ZC3H7B, SMARCA2, SH2B1, ZNF512B, MAN2B2, JADE2, UBQLN1, DDX21, MAML3, PUS7, CASP2,
TMEM203, C11orf68, SMIM10L2B, XYLT2, NAA60, TNRC18, TMEM204, FZD2, ZBTB4, ARVCF, RAI2, MCM2, ZNF174, ZNF775, GLMP, TK2, METTL21A, CLSTN1, DISP1, PPIL2, COA5, CD99L2, ZNF865, ARHGAP1, CLPB,
PXMP4, SHISA4, RWDD2B, C16orf86, USP19, ING4, NOLC1, AMD1, PLEKHG3, DYRK1B, COQ7, LDB1, DUSP15, VPS52, HOXA7, BCAS3, TAB1, CNP, GRPEL1, ZNF425, RPL22L1, SLC39A14, NHLRC4, UBA7, PJVK,
GARNL3, ALKBH4, RPF2, IQCE, GNG7, ITFG2, BZW1, HRCT1, AKIP1, PLSCR1, TMEM25, MPZL2, COQ10A, RHBDF1, NT5DC1, POLR2G, ARHGEF10L, ADGRL1, SCNN1D, ANKRD16, ZNF251, TRIM65, MED29, MAGEF1, EIF2D,
PMF1, ADD1, DHX58, EIF2S2, ST3GAL3, CUEDC2, ARHGEF40, GPS1, DIPK1B, AHDC1, LANCL2, ZNF135, FAM228B, MPPE1, ZBTB46, ZNF596, IDNK, PCIF1, XRCC1, CYTH3, LMF1, CABLES1, RRAS, GTF2IRD2B, ZSWIM5,
GUSB, ANKRD6, TMEM14C, PRDM11, UBE2D3, RILP, ERMAP, GSPT1, HEXIM1, CC2D2A, MEGF8, POMT1, POLR3GL, PIP4K2B, FLYWCH1, ZNF618, ACOX2, CLN6, PARP2, TRIP6, BTBD2, TRAPPC12, SMIM19, NAMPT, ZER1,
PDE5A, ATP1A1, IRF2BP1, UBE2D4, ZSCAN25, TOM1L2, FAM120C, SCARA3, BRAT1, BCL7C, POLR3D, THRA, UGCG, CIRBP, ISLR, EEF2K, PDLIM2, MTX1, FBXL9P, IRAK1BP1, PKN1, KLHDC8B, SPAG8, ZNF517, MTHFSD,
TEF, RASA4, ZC3H4, PRMT7, GPER1, PGBD1, MTHFD2, ACBD6, CRTAP, TMEM178A, C1QTNF7, KLHDC3, ABHD5, BAZ1A, COMMD9, HNRNPF, PNP, CAPN1, RPUSD1, CCDC92, SORBS3, CSRP1, SCRN2, MMP11, FKBP9,
STMN3, GAA, SULT1A1, CCDC8, MARVELD1, STKLD1, RAMP2, USP32, KLHDC1, CYSRT1, HCFC1R1, OTUD4, ZBTB22, SETDB2, RNF26, HMGN3, CCDC9B, CCT8, RAD51D, ACBD4, ASB13, RMDN2, PBXIP1, COPZ2, PHF12,
CHST14, POU6F1, TMEM39B, CCDC106, DHX57, TSPAN9, ADPRHL1, CAPS, ZNF687, COL16A1, GSTM5, KLHDC9, SLC48A1, EPHB6, IPO7, ZMYM3, HNRNPAB, TRIOBP, SERP2, SIX5, PARN, ZNF319, COL21A1, ADAMTSL2, USP30,
HGSNAT, ZNF32, PLA2G6, ZDHHC1, DGCR2, DNAAF5, VMA22, AMDHD2, BRD3OS, SEC24A, NPEPL1, PDK2, ATP6V0E2, R3HCC1, NPC1, SALL2, VPS11, TMEM129, SNAPIN, ADAMTS4, FKBP8, ABHD8, CTSF, ZNF530, ATRAID,
RTL8B, SUFU, NEIL1, FOXS1, SRPK3, IL11RA, TBC1D13, B3GNT9, ARHGEF9, NSL1, STEEP1, VSTM4, UBAP1, IFIT1, SLC25A45, ABHD14A, APC2, TSPOAP1, SLC27A3, ARHGEF17, COMMD4, RUNX1T1, MVB12B, TMED4, CENPB,
BCL7A, PBX1, GART, TCTA, EXOC3L1, SNTA1, GAS1, PARP3, B3GNT5, GPAA1, VSTM5, KDM8, C14orf93, RCBTB2, PLCD1, MT1A, P2RX6, SIRT3, HOXC4, MAP6, NMUR1, ADGRA2, USF2, MEPCE, RILPL1,
SINHCAF, WWOX, FAHD2B, CTF1, GLG1, VPS39, MCRS1, SKOR1, NAP1L3, ZNF554, SSBP3
